# Decreased circulating vitamin B1 concentration

Organism: Homo sapiens
Source: Human Phenotype Ontology gene annotations

The concentration of vitamin B1 in the blood circulation is below the lower limit of normal.

Genes with this phenotype in their diseases (2):
- DLAT (dihydrolipoamide S-acetyltransferase): Pyruvate dehydrogenase E2 deficiency (ORPHA:79244, very frequent)
- SIM1 (SIM bHLH transcription factor 1): Obesity due to SIM1 deficiency (ORPHA:369873, very frequent)

Identifier: HP:0100503
Synonyms: Low levels of vitamin B1; Reduced blood thiamine level; Vitamin B1 deficiency
Parent terms: is a Decreased circulating vitamin B2 concentration
